X-linked hypohidrotic ectodermal dysplasia
Homo sapiens, Enrichr library Rare Diseases GeneRIF ARCHS4 Predictions

Set type: genes associated with a disease
Resource: https://www.ncbi.nlm.nih.gov/gene/about-generif

Genes (200):
NFKB2, FBRS, ADGRE5, HLA-E, PACS1, ATP2A3, WAS, TRABD, TBC1D10C, ABTB1, RNF166, FRMD8, UNC93B1, DBNL, PTPN6, NUP210, TYK2, GMIP, CCM2, ARHGEF1, RAC2, TICAM1, PARP10, XXBAC-BPG246D15.9, CAPN1,
RASAL3, EML3, CYBA, LSP1, ST6GAL1, IGHV3OR16-9, LGALS9, SLC12A9, ARHGAP30, STIM1, CD28, TMEM140, JAK3, PIK3R6, TMC8, MEPCE, CARD11, TNFRSF14, ARPC1B, NCF1B, UNC13D, DEF6, HDAC10, CORO1A, SLC1A5,
MYO1G, RAB35, ABCA7, TNFRSF8, CD48, HLA-H, RP11-490H24.5, ELF4, ICAM3, RP11-330H6.5, SUN2, R3HDM4, NLRC5, P2RY10, LDLRAP1, CRTC2, NDOR1, CYTH1, ARHGEF18, IKBKGP1, AMDHD2, STK10, EBI3, HCLS1, SEMA4A,
STXBP2, RUNX3, RELB, IRF3, LRP10, DOK2, STAT6, LRCH4, PRMT2IP, CD70, RAB43, CD40, OAZ1, ENO1P1, ARID5A, SIPA1, SHKBP1, IL16, CD37, CCDC88C, DENND1C, HLA-B, ARAP1, TGFB1, GRK2,
SMAP2, FCER2, GPSM3, FGD3, CTDSP1, PTK2B, SBNO2, IL21R, TFEB, PRKD2, MOB3A, MAP4K1, TMC6, UBALD2, TAP1, FERMT3, TCIRG1, SASH3, CD79A, TNIP1, ANGPTL6, OGFR, TNFRSF13B, RIN3, GRK6,
ZNF865, VASP, CORO7, ABHD17A, RHOG, FMNL1, EHD1, GAK, XAB2, PIK3CD, ZNF598, MOGS, TUBA4A, FCMR, STK40, TRADD, NCF1, CARMIL2, CLEC17A, H3P4, TSPAN33, MED25, ANAPC2, ARHGAP4, ISG20,
H2BC12, TAGLN2, EFHD2, CD3E, ITGB4, PBXIP1, RGS14, DCAF15, CSNK1G2, TOR4A, HELZ2, RASSF5, SELPLG, LAPTM5, IRF7, TNFSF9, NCF1C, HLA-DQB1, IRF5, GPR15, ADAM8, SEPTIN9, AKNA, WIPF1, PRKCD,
KLF13, LY6E, CCDC88B, HLA-C, MLLT6, SH3BP1, ARHGAP27, RNF167, NFKBIE, TRAPPC14, ARHGAP45, EEIG1, ATP13A1, ANXA11, REXO1, RASA3, PPP6R1, PSD4, ARPC4, SYNGR2, HLA-A, PPAN-P2RY11, CSK, NBEAL2, MKNK2
